Ionotropic glutamate receptor superfamily (IGLURS)
Drosophila melanogaster, FlyBase gene groups

Identifier: FBgg0000214
Parent terms: subgroup of Transmembrane receptors (TM-R); subgroup of Ligand-gated ion channels (LGIC)
Child terms with annotated genes: Ionotropic glutamate receptors (IGLUR) (14); Ionotropic receptors (IR) (60)

Ionotropic glutamate receptors (IGLUR) (14):
Ekar, CG11155, GluRIIE, Nmdar2, GluRIID, GluRIIC, GluRIB, GluRIIB, Grik, KaiR1D, GluRIIA, Nmdar1, clumsy, GluRIA

Ionotropic receptors (IR) (60):
- Ir94a (Ionotropic receptor 94a)
- Ir92a (Ionotropic receptor 92a)
- Ir56c (Ionotropic receptor 56c)
- Ir76a (Ionotropic receptor 76a)
- Ir7a (Ionotropic receptor 7a)
- Ir31a (Ionotropic receptor 31a)
- Ir94c (Ionotropic receptor 94c)
- Ir20a (Ionotropic receptor 20a)
- Ir21a (Ionotropic receptor 21a)
- Ir7e (Ionotropic receptor 7e)
- Ir10a (Ionotropic receptor 10a)
- Ir7d (Ionotropic receptor 7d)
- Ir68b (Ionotropic receptor 68b)
- Ir51b (Ionotropic receptor 51b)
- Ir84a (Ionotropic receptor 84a)
- Ir67b (Ionotropic receptor 67b)
- Ir94e (Ionotropic receptor 94e)
- Ir48c (Ionotropic receptor 48c)
- Ir60d (Ionotropic receptor 60d)
- Ir60b (Ionotropic receptor 60b)
- Ir41a (Ionotropic receptor 41a)
- Ir67a (Ionotropic receptor 67a)
- Ir94d (Ionotropic receptor 94d)
- Ir62a (Ionotropic receptor 62a)
- Ir7b (Ionotropic receptor 7b)
- Ir100a (Ionotropic receptor 100a)
- Ir11a (Ionotropic receptor 11a)
- Ir94f (Ionotropic receptor 94f)
- Ir52b (Ionotropic receptor 52b)
- Ir60a (Ionotropic receptor 60a)
- Ir25a (Ionotropic receptor 25a)
- Ir40a (Ionotropic receptor 40a)
- Ir94b (Ionotropic receptor 94b)
- Ir64a (Ionotropic receptor 64a)
- Ir48b (Ionotropic receptor 48b)
- Ir94h (Ionotropic receptor 94h)
- Ir75b (Ionotropic receptor 75b)
- Ir60e (Ionotropic receptor 60e)
- Ir52c (Ionotropic receptor 52c)
- Ir85a (Ionotropic receptor 85a)
- Ir56d (Ionotropic receptor 56d)
- Ir76b (Ionotropic receptor 76b)
- Ir54a (Ionotropic receptor 54a)
- Ir68a (Ionotropic receptor 68a)
- Ir8a (Ionotropic receptor 8a)
- Ir52d (Ionotropic receptor 52d)
- Ir7f (Ionotropic receptor 7f)
- Ir52a (Ionotropic receptor 52a)
- Ir87a (Ionotropic receptor 87a)
- Ir75d (Ionotropic receptor 75d)
- Ir75a (Ionotropic receptor 75a)
- Ir67c (Ionotropic receptor 67c)
- Ir7c (Ionotropic receptor 7c)
- Ir56a (Ionotropic receptor 56a)
- Ir47a (Ionotropic receptor 47a)
- Ir56b (Ionotropic receptor 56b)
- Ir94g (Ionotropic receptor 94g)
- Ir93a (Ionotropic receptor 93a)
- Ir7g (Ionotropic receptor 7g)
- Ir75c (Ionotropic receptor 75c)
